eye development (GO:0001654)
Danio rerio, FishEnrichr library GO Biological Process 2018

Set type: genes annotated to a Gene Ontology biological process

Genes (51):
- adcyap1a (adenylate cyclase activating polypeptide 1a)
- adcyap1b (adenylate cyclase activating polypeptide 1b)
- aldh7a1 (aldehyde dehydrogenase 7 family, member A1)
- atoh7 (atonal bHLH transcription factor 7)
- bcor (BCL6 corepressor)
- cep290 (centrosomal protein 290)
- cib2 (calcium and integrin binding family member 2)
- crb2a (crumbs cell polarity complex component 2a)
- crx (cone-rod homeobox)
- cryaa (crystallin, alpha A)
- dlx3b (distal-less homeobox 3b)
- dlx4b (distal-less homeobox 4b)
- fgf19 (fibroblast growth factor 19)
- fgfrl1a (fibroblast growth factor receptor like 1a)
- foxe3 (forkhead box E3)
- gdf6a (growth differentiation factor 6a)
- gnrh2 (gonadotropin releasing hormone 2)
- gnrh3 (gonadotropin-releasing hormone 3)
- ift54 (intraflagellar transport 54)
- igf1ra (insulin like growth factor 1a receptor)
- igf1rb (insulin like growth factor 1b receptor)
- kif22 (kinesin family member 22)
- lamb1a (laminin subunit beta 1a)
- lepr (leptin receptor)
- lhx2b (LIM homeobox 2b)
- lhx5 (LIM homeobox 5)
- mab21l2 (mab-21-like 2)
- med27 (mediator complex subunit 27)
- mvp (major vault protein)
- myb (MYB proto-oncogene, transcription factor)
- ndr1 (nodal-related 1)
- nsfa (N-ethylmaleimide-sensitive factor a)
- pard3ab (par-3 family cell polarity regulator alpha, b)
- ptch2 (patched 2)
- rab11fip4a (RAB11 family interacting protein 4 (class II) a)
- rab18a (RAB18A, member RAS oncogene family)
- rab18b (RAB18B, member RAS oncogene family)
- rtn4a (reticulon 4a)
- rtn4b (reticulon 4b)
- scinla (scinderin like a)
- sco2 (synthesis of cytochrome C oxidase 2)
- sfrp1a (secreted frizzled-related protein 1a)
- sfrp5 (secreted frizzled-related protein 5)
- shha (sonic hedgehog signaling molecule a)
- sil1 (SIL1 nucleotide exchange factor)
- sox2 (SRY-box transcription factor 2)
- stk3 (serine/threonine kinase 3 (STE20 homolog, yeast))
- tyms (thymidylate synthetase)
- ubr3 (ubiquitin protein ligase E3 component n-recognin 3)
- wnt8a (wingless-type MMTV integration site family, member 8a)
- wnt8b (wingless-type MMTV integration site family, member 8b)
